# prothoracic leg tarsal taste bristle 5b

Organism: Drosophila melanogaster
Source: Alliance of Genome Resources curated wild-type expression

Taste bristle of tarsal segment 5 of the prothoracic leg. It is located most distally on the dorsal tarsal segment 5. One is found on the medial side of the leg and one on the lateral side. It can respond to a range of sugars and some bitter compounds.

Genes expressed here (2):
- Obp57d (Odorant-binding protein 57d): (adult stage, in situ reporter) PMID:20637846
- Obp57e (Odorant-binding protein 57e): (adult stage, in situ reporter) PMID:20637846

Identifier: FBbt:00048184
Parent terms: is a prothoracic leg tarsal taste bristle; part of tarsal segment 5
